Relations of Homo sapiens METTL9 in curated interaction databases, through Pathway Commons

METTL9 interacts with ACE (BioGRID) [PMID 33961781]; ADAM32 (IntAct/BioGRID) [PMID 28514442]; AGPAT3 (IntAct/BioGRID) [PMID 27173435]; ARL15 (IntAct/BioGRID) [PMID 27173435]; ARMC6 (IntAct/BioGRID) [PMID 28514442, 33961781]; B3GALT4 (BioGRID) [PMID 33961781]; BTNL9 (BioGRID) [PMID 33961781]; CANX (BioGRID) [PMID 33961781, 35271311]; CD70 (BioGRID) [PMID 33961781]; CHMP6 (IntAct/BioGRID/HPRD) [PMID 16730941]; CHRM4 (IntAct/BioGRID) [PMID 28298427]; CHRNA9 (IntAct/BioGRID) [PMID 26186194, 28514442]; CLEC2B (BioGRID) [PMID 33961781]; CLEC2D (IntAct/BioGRID) [PMID 28514442]; DPEP2 (IntAct/BioGRID) [PMID 26186194, 28514442, 33961781]; FAM174A (BioGRID) [PMID 33961781]; FAM20B (BioGRID) [PMID 33961781]; FUNDC1 (BioGRID) [PMID 33961781]; FUNDC2 (BioGRID) [PMID 33961781]; GCNT2 (IntAct/BioGRID) [PMID 26186194, 28514442, 33961781]; GRIN2A (BioGRID) [PMID 33961781]; HLA-C (BioGRID) [PMID 33961781]; HLA-DMB (BioGRID) [PMID 33961781]; IL3RA (BioGRID) [PMID 33961781]; LNPK (BioGRID) [PMID 33961781].
METTL9 interacts with LPAR2 (BioGRID) [PMID 33961781]; LPCAT2 (BioGRID) [PMID 33961781]; LRRC25 (BioGRID) [PMID 33961781]; LYPD5 (BioGRID) [PMID 33961781]; LYPD6 (IntAct/BioGRID) [PMID 26186194, 28514442, 33961781]; MDN1 (BioGRID) [PMID 33961781]; MYG1 (IntAct/BioGRID) [PMID 32296183]; NCLN (IntAct/BioGRID) [PMID 27173435]; NOMO1 (IntAct/BioGRID) [PMID 27173435]; P2RX2 (BioGRID) [PMID 33961781]; P2RY2 (BioGRID) [PMID 33961781]; P2RY8 (BioGRID) [PMID 26186194, 33961781]; PCNA (IntAct) [PMID 26030842]; PITHD1 (BioGRID) [PMID 33961781]; RIGI (BioGRID) [PMID 32513696]; S1PR4 (BioGRID) [PMID 33961781]; SCARA3 (BioGRID) [PMID 33961781]; SERINC1 (IntAct/BioGRID) [PMID 27173435]; SLC27A2 (BioGRID) [PMID 33961781]; SLC30A1 (BioGRID) [PMID 33961781]; SLC30A2 (BioGRID) [PMID 33961781]; SLC30A4 (BioGRID) [PMID 33961781]; SLC30A5 (BioGRID) [PMID 33961781]; SLC30A6 (BioGRID) [PMID 33961781]; SLC39A10 (BioGRID) [PMID 33961781].
METTL9 interacts with SLC39A4 (IntAct/BioGRID) [PMID 26186194, 28514442, 33961781]; SLC39A5 (IntAct/BioGRID) [PMID 28514442, 33961781]; SPN (BioGRID) [PMID 33961781]; SPRING1 (IntAct/BioGRID) [PMID 28514442, 33961781]; ST3GAL1 (IntAct/BioGRID) [PMID 28514442, 33961781]; STEAP3 (BioGRID) [PMID 33961781]; TGOLN2 (BioGRID) [PMID 35696571]; TMEFF1 (BioGRID) [PMID 26186194]; TMEM120A (IntAct/BioGRID) [PMID 27173435]; TMEM120B (IntAct/BioGRID) [PMID 27173435]; TMEM95 (BioGRID) [PMID 33961781]; TNFRSF9 (BioGRID) [PMID 33961781]; TOR1A (BioGRID) [PMID 33961781]; UNC93B1 (IntAct/BioGRID) [PMID 30833792]; VMA21 (BioGRID) [PMID 33961781]; WBP1 (BioGRID) [PMID 26186194]; ZFP36 (BioGRID) [PMID 21784977].